Gene list: regulation of cellular pH reduction
Species: Danio rerio
Database: FishEnrichr library Phenotype GeneRIF
Set type: genes linked to the term through PubMed papers that mention both

Genes (11):
- ahr2 (aryl hydrocarbon receptor 2)
- cxcl12a (C-X-C motif chemokine ligand 12a)
- dll4 (delta like canonical Notch ligand 4)
- ism1 (isthmin 1)
- ldb2a (LIM domain binding 2a)
- nfe2l2a (nfe2 like bZIP transcription factor 2a)
- snai1b (snail family zinc finger 1b)
- sox10 (SRY-box transcription factor 10)
- sox5 (SRY-box transcription factor 5)
- tet2 (tet methylcytosine dioxygenase 2)
- tet3 (tet methylcytosine dioxygenase 3)
